Organism: Homo sapiens
Source: Harmonizome dataset TISSUES Experimental Tissue Protein Expression Evidence Scores (part 2 of 2)
Set type: tissue
Association: protein-tissue associations by integrating evidence from experimental studies
Measurement: association by data aggregation

Genes, continued:
RPS5, VDAC3, VDAC2, VDAC1, RPS8, RPL27, RPL26, RPL22, ATG7, ACSL3, ACSL1, ACSL6, COMMD4, ZMYM2, GTF2I, ASH2L, DHFR, LPIN1, CCNL2, NOMO2, MTFP1, SLC2A8, TBC1D3C, IQUB, CNIH1,
MCRIP2, C9orf43, PAN2, DPP8, POM121L7P, GOT1, DUSP3, RBL2, SUMO3, ACTA2, SPCS1, VGLL4, CADM1, PIP5K1A, PHF13, AHCYL1, CAPN2, CAPN1, SEPTIN10, PRRC2A, TBC1D3P2, POMGNT1, FKBP5, SNU13, GRAMD1C,
MCFD2, ROPN1B, YIPF2, EIF4H, PI4KB, USP4, USP7, BGN, PRPSAP1, STAT3, ALDOA, BET1L, ATRN, UBE2Q2, FBL, ITGA5, ITGA6, ITGAV, ART3, SRBD1, CFI, AAAS, AAGAB, PHACTR4, TIMM44,
RAD9B, LYAR, MYDGF, CHMP3, RPL36AL, CHMP7, GALNTL5, ENTPD6, LPCAT1, PDK2, SEC61A2, RAB3GAP2, RAB3GAP1, BTG4, NACC2, VPS13A, BEX1, TMEM163, PHAX, TSPY1, PPP3CB, PPP3CC, SYT4, TIAL1, FUBP3,
SMPD1, BRIP1, TTC28, SORBS3, FKBP10, FBXO11, FKBP1A, MAP1B, RPL18A, ACSS2, ACSS1, UFD1, GBX2, ADAM10, ADAM18, HAGH, NDEL1, PCSK4, PLTP, DCAF1, CDC37, PPP1R13B, ATP7A, ASTN2, RSRC2,
CDC42EP3, AHRR, ADCY8, DDI1, MEIS2, ADCY10, OPTN, ZDHHC3, CYFIP1, CYFIP2, NUP188, OSR1, CSNK1G1, SERPINB6, FAM76B, ELP5, ASXL1, ASXL3, HLA-A, RASA1, BEX3, GSTZ1, RAB6B, IFT70A, SPART,
SPTA1, CRYZL1, COX5A, TMEM254, SIPA1L2, SLC35F5, TRMT112, MPC2, TSPAN16, TMUB2, ALG2, ALG1, RNGTT, KLHL13, SLK, MEAF6, ZNF655, ZNF384, IFT46, GLDC, PC, EHMT1, MARK3, TPD52L2, WDR11,
FAM204A, PLOD3, APEH, DEFB130A, KCTD13, H6PD, SLC25A37, SLC25A31, SLC25A32, SLC25A38, IGSF10, EEIG1, AGPS, SSRP1, GPC4, GPC5, NSD2, ALDH3A2, EDC3, EDC4, ANAPC2, ANAPC5, PSMD11, PSMD10, PSMD12,
CHPF, LSAMP, PABIR2, DHX40, PFN4, PPA1, NFYA, CYTH1, CYTH2, DPH3, PAM, DCK, TLE5, LRRC37A3, PDHA2, RGS7, RGS3, MRPS6, PSG1, TMEM242, DDA1, H1-3, H1-4, H1-1, CAB39,
BCL2L14, BCL2L13, GTF2H3, GTF2H1, COX7A2L, SMARCC2, BLOC1S6, LHX2, SLC38A1, STIP1, ENTR1, CDIPT, NCOA1, NID2, NID1, FANCL, CA5B, HNRNPA0, HOXA1, MTX2, MTX1, KRIT1, WWP2, WWP1, CTSD,
CTSV, AFF4, PDPR, UBA6, PWP1, PHF20, TMEM31, POGK, ANO10, IP6K1, NFKBID, PRSS37, USP15, UBAC1, TSPYL5, TSPYL1, TSPYL2, B4GALNT3, GSTA4, GSTA2, RNF207, STRA6, AGAP3, AGAP4, GDPD5,
ROCK1, PLD6, DOCK8, DOCK7, PPIG, PPIF, LLPH, CFDP1, TPPP2, ANKRD54, RBM26, RBM23, EPHA4, GLB1L2, ARL1, NECTIN3, ARL13A, GFM2, SLC4A8, DCTN5, IGSF1, CFAP61, FGA, FGB, EXT2,
AHI1, VSTM4, ABCB8, HERC2, CALR3, STIM1, MAP2, MAP7, MAP4, PTPN23, FANK1, ZC3H11D, MYCBP2, HK2, HK1, PDHX, PDHB, LRRC18, DROSHA, AARS1, PEF1, HSFX1, PPHLN1, SIRPD, TRAPPC8,
TRAPPC4, PSMG2, RRN3P2, GDAP2, UBTF, CDCA2, CDCA7, CDCA4, CDCA5, CFAP44, UBE2R2, ZNF846, COPS2, COPS4, SSB, ZNF337, FAM168B, TEX15, TEX11, CXADR, DYNLL1, DYNLL2, C20orf144, GPS2, TTC17,
ZFP91, DNASE1L1, PTDSS2, SNORD1C, CNTD1, FBXO42, SFRP2, SFRP4, KIAA1217, KIAA1210, CRACD, COL6A1, TCEAL9, RNF126, RTRAF, GPN3, DNPEP, NSA2, EMILIN1, TWSG1, HSPBP1, ZCCHC17, ZCCHC14, UBE2J2, PCBP4,
PHF3, IFRD1, BPNT2, CHKA, DST, THBD, DSE, ZNF83, ZNF84, HOPX, PVR, OCIAD1, CHERP, TCL6, CLUH, KIAA0753, EFHD1, MROH8, ZNF143, ZNF146, ZNF148, SOD2, TYSND1, LIAT1, NUP153,
MAPK6, STAT5B, ZC3HC1, FOXRED2, FOXRED1, ANP32B, RUMY3, ALMS1, LRRN3, CCDC185, NEDD8, DDHD2, LMOD1, RAB5A, RAB5B, COX6C, ADSS1, TMEM131, TMEM134, C19orf44, SLC35H1, KRI1, TECPR2, RABAC1, VARS2,
RPS26, RPS27, RPS21, RPS28, PREP, NBAS, TMBIM4, ENTPD1, KIF3B, TMEFF2, KIAA2013, EMP1, CCDC25, RANBP3L, APBB1, WDR5, DIAPH3, COX6A1, NREP, ATP6V1E1, KRTCAP2, PRMT2, HSD17B3, HSD17B4, TNFRSF21,
PROSER1, CNOT4, SLC29A1, RFC4, CBX1, SHOC2, ERCC5, MRPS15, THOP1, SSR2, SSR4, APOC1, FASTK, BECN1, CDH11, TDP1, CPA5, TMEM50B, HNRNPD, CD52, CTBP1, CTBP2, SC5D, MTIF3, FAM20A,
NAXD, CHID1, AHCTF1, SH3BGRL, CAMTA2, XAB2, ERO1B, POLR3E, SCRN1, TMEM209, HMGCS1, DVL2, KDM4D, URI1, ADAM5, ADAM2, EEF1D, TROAP, ACO2, INHA, ITM2A, ZNF627, OLFML3, BRWD1, TBC1D10A,
RNASE11, WDR41, WDR44, WDR47, JAK1, ACO1, CFAP107, MCAM, ZNF544, VPS29, LRRIQ3, CCAR1, CCAR2, DNAJC18, EDF1, SCML2, SCML1, NUP210, PCNX4, ECH1, CDHR2, ZMIZ2, NOP53, PCP2, HBP1,
DGCR6, RHOT2, UBE3C, UBE3A, GET4, GLOD4, TBC1D13, TBC1D14, HSPA1L, PTGIR, HSPA14, FAM222B, MIA2, TTI1, DYNC2LI1, AP3M1, AP3M2, CNOT12, SPATA31E1, MAPKBP1, CEP250, MTHFD2, RB1, DNAI7, AQP7,
LZTR1, POM121, SPOP, THTPA, DARS1, GLRX5, S100A10, GRK4, GRK5, KLHL4, KLHL9, RSPH10B2, CYP27C1, SERPINB11, CFAP206, SYNE2, CAMKMT, ULK2, UBL5, UBL7, STK10, MYBBP1A, EFCAB5, FLNA, LETM2,
PSMD5, PSMD4, COPS7A, SPIRE1, RABGGTA, C2orf15, CERKL, YEATS2, CNPPD1, HDAC5, HDAC4, TRAPPC11, TRAPPC10, SRCAP, PHKB, CTNNA3, TM7SF3, EPB41L4A, ATP2C1, EXTL3, MAN1A2, ATIC, HDAC11, AP4B1, PIK3IP1,
MAN2A2, SYN3, DYDC1, DNAH17, RSPRY1, STT3B, FAM8A1, TTLL10, PLAA, ZC3H13, ZC3H18, DHX8, XPC, GRINA, NSL1, GOLPH3L, SMAD1, PLRG1, FYCO1, ERICH3, TCEA1, MGRN1, CHFR, RFX8, RFX5,
RFX3, APC, TARS2, IGFBP3, CKLF, PMS2P5, CDC5L, SBDS, AP2A1, NSUN7, PAGR1, BRD4, BRD7, BRD1, DNAJB12, CFAP36, AKIRIN2, ASAP1, ASAP2, ASAP3, SRRM1, TM2D1, TM2D2, RSBN1, DYNC1LI1,
DYNC1LI2, TSNAXIP1, PKD1, PRKACG, ZBTB35, KLHDC9, NUP160, GNA12, DAZ1, GTF2F1, PEG10, H3-5, SULF1, HVCN1, RND2, LRRC49, DRC3, FNDC8, CCDC157, H1-7, GULP1, MARCKS, TMEM108, COIL, SAMHD1,
RPA2, CHMP2B, H2AZ2, MACROH2A1, GRK3, NMD3, CATSPERZ, BAIAP3, NUP85, HS3ST3A1, ZGPAT, UBE2D2, WASHC3, CCDC54, FBXO34, MBOAT2, RNF19B, NEK2, G0S2, CCDC3, NSD1, TRMT2A, ECE1, SARNP, LRRC36,
LMNB1, MRPS25, MRPS22, MRPS21, JMJD6, JMJD8, APPL2, SIGMAR1, ZNHIT2, TTYH1, DES, DEK, GBA2, MATCAP2, ATP5PD, ATP5PO, ME2, ATP5F1D, TBK1, SLC40A1, CPE, KRT10, ABHD17B, MIA3, NBPF3,
TMEM259, TM9SF1, ARIH1, NDUFA13, DIABLO, SMARCE1, RASGEF1A, SMYD5, CLK3, MTO1, MTOR, HIP1, SNHG12, IGHV1-69, ARHGAP45, CTNS, HSF2, HSF5, PRP4K, KPNA4, GOLT1B, B4GALT1, LMF2, LIG1, LIG3,
IREB2, TAF6, TAF3, ALAD, FOSB, ALG9, PDCD7, PDCD4, ARFGEF1, ITPRID2, ATP5IF1, TMEM59, ZNF676, MGST3, GMDS, PRSS50, LIN28A, SNRPB2, BPIFA3, ACTR10, KIF4B, PRPF4, ZFP64, PCIF1, AGRN,
RUFY3, EIF4ENIF1, TRIM24, F2R, PPDPF, DNAJC27, DNAJC21, HEMGN, BAG3, BAG1, MYL12B, MYL12A, ECM1, MYLIP, ABHD1, TWF1, GTF3A, MAPK10, MAPK13, AMFR, PICK1, DTX2P1-UPK3BP1-PMS2P11, PSPC1, UBE4A, TBC1D26,
TBC1D25, FUNDC2, ARPC4, SLC27A3, AK8, AK2, AK1, TBCD, TBCA, SLC24A5, EXOSC9, TULP2, NOC2L, LRRFIP2, LIMS3, SUN2, SEC11A, ACKR3, USP22, ERP29, OR51F2, CACFD1, FAM53B, AOC3, PARN,
ZNF215, ZNF217, SLC7A8, ZNF212, HLA-E, IPO8, IPO9, NIFK, SIL1, ALDH6A1, CEP76, MTHFSD, SMG5, SHTN1, PELO, ARMCX3, ARMCX2, ATP5MF, PAFAH1B2, MGAT1, MGAT2, USP39, USP33, SHMT1, HHIPL2,
HS3ST3B1, MSTO1, SEZ6L2, TFAM, TMX1, TMX2, IGSF11, VAC14, URGCP, TESK1, ITPK1, H3-4, MMUT, MXD4, ATP6V0C, LAMP3, LAMP1, DUT, ASAH1, NCAPG, CIAO1, TFDP2, CD81, ZBED5, GALNT14,
PRXL2B, PTBP3, SLC51A, RBKS, NCAM1, REEP5, MAPK8IP3, DISP1, FTMT, SPTLC1, DGAT2, OR2H1, SAR1A, VOPP1, DMRTC2, MTRR, IFT38, TK2, MEIOC, CIB1, SVIL, CCDC169, TJAP1, CFAP298, AGBL2,
GPNMB, PSMA1, AGPAT1, UBR5, CCNC, CDC25C, TMPRSS12, POT1, CLPTM1L, PIAS3, PIAS1, AP4M1, SDHC, SDHB, RGPD5, SYS1, SMG8, SLC66A2, HSFY1, AHSA1, TOMM7, TTC31, HMGB2, LARP1B, MCRS1,
KIF18B, TGM2, EIF3H, NOL11, RALY, RALA, DIDO1, XPR1, NSG1, PPP1R36, INPP5K, CNST, ANXA5, ANXA7, CPT2, PFAS, CPTP, NXF2, FAF1, PGM3, RPL35A, PPP1R12A, BCAP31, KCTD7, SLC38A10,
USPL1, UPF3A, RIOK1, PFN1, GTSF1L, CIMIP1, DDX56, GATM, GATC, TEX56P, SPEM2, GNB1, CSTF3, CDC14B, UCHL1, PPP6R3, PXDN, HNRNPUL2, DCAF13, DCAF11, DCAF10, DCAF15, UROD, HMMR, POLE,
GGH, CDC23, EPS15, CREB3, PRCP, NUDT21, CRELD2, JAM2, GALNT3, WDR26, WDR20, IGF2BP1, KIF1A, LAS1L, ZBBX, MAGEC1, MAGEC2, POFUT2, SNX13, SNX19, R3HCC1, CTDSP2, MAP4K4, MICU1, NEFH,
EIF4EBP2, NUMB, PASD1, OTX1, STAG1, HMGA2, CLASP1, NELFE, GPRASP2, APOA1, XPOT, GIT1, GIT2, NOLC1, TBL3, DBI, MED4, TCF4, TCF3, AFP, STK32C, ISLR2, AP3S2, AP3S1, AXIN1,
TSSK1B, ZFX, IFI27, ACADS, SEC16A, ACAD9, ADAMTS13, RCN1, OGFOD1, OGFOD2, ESD, NPR3, TMEM184B, PABPN1, DUS1L, DYRK3, DYRK4, NR2F1, ELL3, HSPE1, EIF2S1, EIF2S2, MICB, TPR, SHKBP1,
FBRS, FAM81B, CYP17A1, FEM1B, PFKFB3, PFKFB4, MAP3K3, SLCO6A1, MAP3K7, SETD3, SETD5, SETD4, DZIP3, DZIP1, TP53, SRPRB, CTDNEP1, MASTL, WAC, TLN2, TMEM167A, MUM1, RNASEK, ECPAS, SDC2,
RPL37, IDH3B, ZNF286A, CNDP2, STRBP, ENC1, APPBP2, EXOC7, CENPO, DHX34, DHX35, DHX36, HACD4, MYO9B, EZH2, NAA40, BOLA2, NDUFB9, NDUFB3, TP53INP1, SH3GL1, CYBRD1, SPAG8, POFUT4, DNHD1,
STEAP3, C12orf43, TMEM39B, CFAP53, MANF, CBL, NPDC1, ZC4H2, KCNU1, BTF3L4, FTSJ1, ITIH5, TNFSF4, RAD50, ILRUN, RNF34, RNF31, INTS3, MYL9, MPP2, SPTB, SUMF2, SPACA4, STK33, STK38,
POLR1H, PEG3, MAP2K7, ATP5MC2, CSNK2A2, KDM5A, KDM5C, CIMIP6, GYS1, ETV5, TCEAL3, TCEAL2, TCEAL5, TCEAL4, TCEAL8, CACYBP, CDR2, ASS1, SP1, SP2, SPPL2C, UGCG, SDK2, ATP1A3, IFT80,
CREB1, DPYSL2, MLF2, RSPH3, HLA-DPA1, CLCN3, DNAJA3, CHD1L, TSHZ2, GID8, MYO1D, MYO1C, ANAPC13, DENND6B, LGALS3, LGALS1, MYO10, TBC1D3, WRAP53, ZFAND3, SLC39A10, SLC39A14, RASSF8, RASSF2, CHD5,
SKIC2, TTC5, TTC8, PRDM10, MCPH1, GRPEL1, CYRIB, REPIN1, SBF1, DBN1, DBNL, PHPT1, RRP1B, MDH1B, CMTR2, CDK19, SLC37A4, CDK13, CDK17, MMP28, SESTD1, B3GNT1, GINM1, TMCO5A, FN1,
TBC1D5, AAMP, PRKAA1, ATG16L1, TRUB1, MTNAP1, UBE2I, PLEKHM2, GPAA1, UBE2B, C1D, COQ9, C1R, GPR107, RNF8, RNF6, SIRAL1, ACTR8, ACTR6, HYDIN, LEMD2, LEMD1, LARP6, LARP7, GPATCH3,
SLC35B2, SLC35B4, TCFL5, PMS2P1, ADAT1, TUSC2, GNG10, SEC24D, NUDT11, STX3, TBC1D22A, KIF2A, KIF27, CFAP91, JKAMP, SMURF1, YY1, CCDC34, PLK4, PRORP, PCGF3, PCGF5, ATP8B3, DPPA4, ZBTB32,
NDUFV2, SGTA, AURKAIP1, PFDN1, PFDN5, PDE4DIP, LATS2, HMGN5, HMGN3, ERLIN1, PLP1, CPSF2, CPSF1, MAD1L1, TTLL7, TTLL6, FAM229B, SGO2, CD63, AOX1, PKN1, DNASE1, ISCU, DCP1B, DCP1A,
VPS26B, SREBF2, TSSK2, PARP12, PARP10, PAM16, ETNK1, RAB20, CD74, LEFTY2, ARRDC3, COX10, COX15, ALCAM, TPM4, TPM2, TPM1, TGFBR1, TJP2, TJP3, TUB, PNKD, KAT5, PNRC2, GBA1,
SMCR8, AKAP19, TDRD9, TDRD1, TDRD6, MBTPS2, TLK2, ASCC2, ASCC1, ZNF518B, ANKZF1, TACC1, ZNF559, RPL36, RPL34, RPL35, ATF2, PLPP1, SENP6, SLC2A11, HERPUD2, HERPUD1, FCGRT, DNTTIP1, CYP1B1,
KNSTRN, ZNF799, PPP1R8, SAV1, UBE2M, UBE2Z, UBE2S, NDUFA8, NDUFA9, ASMT, ANKRD17, MEA1, MNS1, HAUS6, TNFAIP1, LMBR1, ARL17A, NXT2, MARCKSL1, EBNA1BP2, ARHGEF10, ARHGEF17, SLC39A3, PSIP1, TRIM77,
RBM3, HEXA, CYLD, ALYREF, PMFBP1, VAMP7, VAMP8, NR2C1, FBXO3, FBXO7, CORO1C, MID1, HECTD3, NPRL3, PLXNB2, SIRT2, SIRT7, PRTG, NAGK, MFAP1, HBS1L, SNAP23, SNAP29, IMP4, ATP1B3,
ATP1B1, TFB1M, MORN2, SNX3, SNX2, SNX1, SNX5, KHSRP, DLAT, SELENOW, SLC30A6, CNN1, CNN3, CNN2, EIF5B, EIF5A, APTX, SPOCD1, NNT, CT62, MACF1, HEXIM1, MLST8, HP1BP3, MSN,
CEP20, AQR, NCBP1, DRAP1, ZNF44, DNALI1, KREMEN1, NOL6, YLPM1, PRL, DLD, EPHX1, RPLP1, NINJ1, ARHGAP35, HECTD1, SLC15A4, SLBP, ABCF2, PJA2, PRKAB1, LRCH3, ZNF106, LRRC37B, OR2J3,
PEX10, GARIN6, PLEKHJ1, DCUN1D4, DCUN1D5, NCOR1, TEF, CORT, NUP210L, CCN2, LRRC59, TUBB4B, ERMP1, SS18, ZNF75A, PSMC1, PSMC2, PSMC4, MARCHF7, AGTPBP1, LUC7L3, NME7, NME8, TIAM2, FRMD8,
AIF1L, COLGALT1, MCM9, C1orf198, CFAP276, DRC2, EP400, SLC25A46, WTAP, PACS2, SBNO1, ZBTB44, IQCE, IQCK, PPP1R11, ATXN2, CRISP1, SNRPA1, SLIRP, CCNB3, VPS11, GBF1, EHBP1, LAMC3, MDH2,
MDH1, EMC10, AKT2, KRT23, PNMA1, SPACA9, C17orf58, BLZF1, DPEP1, MAP7D1, IFNAR1, SMARCD1, PDLIM1, ZDHHC5, ZDHHC4, TTC39B, CAPNS1, PPFIA1, TM4SF1, RYBP, HGS, SLU7, CILP, RAMAC, CCPG1,
RAB13, RAB1A, SUZ12, DCBLD1, TPBG, MIIP, PCDHB2, PCDHB6, EPPIN, TMTC4, GAK, ZNF664, SCOC, FAM177A1, SLMAP, IFT74, DCAF4L2, EHD3, EHD2, GLUD2, GLUD1, CD163, MUC2, ENOPH1, C4orf46,
FIP1L1, THAP9, TRIM14, UQCRFS1, DDX42, SCMH1, ATXN2L, CAMP, KATNB1, PRMT1, DHX58, NUP54, PCYOX1, VEZT, CREBL2, PLIN2, CELF2, ERG28, HEATR1, IKBKB, SMARCAL1, IMPA1, MADD, EPAS1, H1-0,
CHAMP1, SEMA6A, IDH2, PASK, BABAM2, RPS15A, IFITM3, CUTA, BPGM, IFITM1, CEP68, C14orf132, ZFYVE1, CCDC88A, POM121C, LRRC8A, LRRC8B, SCG5, GPR162, AKAP10, ZSCAN5A, LNP1, PTMAP7, WDR87, E4F1,
USP21, CCSER2, ARHGEF3, LCE1D, CILP2, ZNF500, FGD4, SLC5A6, GLCCI1, SLC6A2, SLC6A8, OBI1, MED29, MED28, ENAH, MED22, MED25, MPST, ALDH7A1, ECT2, ZCCHC8, ZCCHC7, SLC7A5P2, ARID3B, ZNF746,
VCX2, EGFLAM, ATP6V1A, RBM15, MVD, MVK, RRN3, NFE2L2, P3H1, IAH1, CYB5R4, CYB5R1, RBBP6, MLLT10, MLLT11, SOX9, SOX4, SOX5, KLRC4, TGOLN2, INHBB, STAU2, CRTC2, GGNBP2, AMN1,
NUSAP1, AACS, GOLGA1, ENPP5, PTMS, ZNF281, SACM1L, IL4I1, RCOR3, SLC33A1, PLEKHG2, CAMK1, CAMKV, EOLA2, CCDC116, ODAD1, XPNPEP1, UQCRC1, KHDRBS3, IFT140, TMEM14B, TMEM144, ZMAT2, TARS1, S100PBP,
NDRG3, SRSF6, SRI, SRM, EIF2AK1, TIMM17A, PIGN, NTRK2, HELLS, CETN1, UCK1, RNF157, SPAG16, ATP5MG, ADAM30, ARHGDIB, ANOS1, ARHGDIA, CES2, ZNF91, FAM153B, SELENOS, SMPDL3A, ZCWPW1, CDC16,
FRMD6, PKNOX1, VPS45, VPS41, VPS4B, BLMH, SPDYE3, KLF10, NDUFS1, NDUFS5, ATP9A, MICAL1, MICAL2, CLTA, ISCA1, CPNE1, DDX47, ELAVL1, ELAVL2, LSM14A, DNAI2, HINT1, ATP13A1, PLEKHO1, E2F6,
IZUMO4, LIPA, GAGE2B, TMEM229B, U2AF1, TBP, PLAAT5, RBM34, TENT4A, PPP2R5D, LCMT1, CAPN10, COX7C, MPRIP, AFDN, TMEM9B, PEX5, POMP, PCDHB14, RPS12, RPS17, RPS16, RPS14, EIPR1, RRAGA,
PTPRG, PTPRA, PTPRM, DNAAF19, IFT22, WDR37, TLE3, TLE1, PCDHB10, LTBP4, CRAT, MBD6, REXO1, SLC25A13, SLC25A10, CCDC14, ZNF280B, C4orf17, RAB11B, MAGEB1, DDX19A, TRIM69, RDX, PARK7, KIZ,
CHODL, PPP4R1L, HPRT1, IDH3A, RHOBTB1, CCNG1, TAF6L, BBS2, BBS4, AGL, NIPA2, PIK3CA, MEG3, ERI3, COL1A1, CLIP3, FPGT, AXDND1, ARID2, GAS7, GAS6, LYSMD2, SMARCA1, SMARCA2, GOLGA6L9,
UNK, ANXA11, CATSPER2, MAPKAP1, PTP4A2, GRB2, POLR2G, POLR2A, POLR2C, FAM234A, TMEM231, SIN3B, SIN3A, TVP23B, TMCO1, CXCL16, UACA, ACP1, ZNF638, HLA-DRA, MEX3C, MTMR9, SCYL2, STXBP1, STXBP2,
ENY2, ICE2, CDK4, CDK9, PRKCD, PPIL2, CFAP184, CCDC91, PHKA2, TOP3A, TBL1XR1, SAT1, PI4K2A, CENPP, NUP205, PLEKHA5, PLEKHA1, RTF1, JAZF1, FBXW10, BAZ2A, CYP11A1, MYH15, LMF1, NAA38,
PGP, IFRD2, MIF, HSPB6, ADAR, ZNF24, RNPEP, RNF113B, RANBP1, FKRP, HDGFL3, PODXL, MSMO1, EARS2, FAP, CFAP43, FAU, COG3, COG6, COG5, PCBP2, PCBP1, TLCD3B, SEMA3C, ZNF253,
TMEM183A, NDUFAB1, IWS1, TRIR, TIMM13, TOM1, SPARCL1, MYO6, RASAL2, IRAG1, STK24, GABARAPL1, PSME4, MTSS1, TOPBP1, TAGLN2, ZMYND8, GMPS, CLSTN1, CDS1, GSS, TATDN1, CASP14, ATP2B4, GOLPH3,
AASDHPPT, POLD1, POLD2, POLD3, DLC1, GLI4, ORC4, ORC5, ORC3, PGLYRP2, ALKBH5, ESRP2, ZMPSTE24, MRPL37, MRPL38, THOC3, THOC1, SAA1, YTHDF1, PHLDB1, PHLDB2, PTCHD3, BBX, ELOA, ELOB,
ELOC, ST3GAL5, BCKDHA, MON1A, PPM1B, PPM1A, PPM1K, C5, CP, HIF1AN, NUCB2, SRPRA, SOCS2, PPP2CB, NGRN, ANKRD20A20P, STPG1, PGRMC2, PGRMC1, IGF1R, ARHGAP17, STARD7, ARHGAP19, FMR1NB, DDTL,
SETX, TRIP12, TRIP13, NCLN, ARMC12, MIGA2, MSH5, COPE, TOE1, ERLEC1, LRRC71, PNPLA2, SFPQ, PALLD, HNRNPLL, FOXK1, PIM2, TMEM116, SLC35A5, TNPO2, SPA17, HCFC1, PDPK1, ZNF689, ZNF683,
AP5M1, SOAT1, SMC3, SMC6, MKLN1, PROM1, CDC42BPB, TXNRD3, UBE2E2, CCDC42, CDKL2, FBXO25, TUBA4A, FIBP, POU2F1, PCCB, PCCA, RNF185, RNF187, ZBTB20, SYT11, STRN4, NDN, INTS14, PRDM6,
ANAPC16, METAP2, PILRB, RHNO1, OSTC, HSPA12A, LSM12, PRPF38A, PRPF38B, GATA4, CCND2, RPS27L, TAF12, TAF10, TAF15, LAMA4, TAF1C, DYNLRB2, ARAF, TEX261, ADORA2A, CSK, CNOT10, FASTKD5, CYB5D2,
SRP72, MAPK7, PAF1, AATF, MFSD1, BST2, KDM4C, KDM4B, SERPING1, OCLN, IFTAP, SCAMP4, SCAMP2, SCAMP1, ZNF443, CINP, DSTN, BUD31, DDIAS, ARMC8, ARMC2, ARMC3, HSPA4, PPP2R2A, EEF2KMT,
DAP3, FOXC1, PELI1, UXS1, ASB1, ASB8, ZNF609, TMSB4XP4, CYLC1, CYLC2, GPCPD1, SEPHS2, PRELID3B, DLST, VASP, PAPOLG, DNAI3, CFAP251, KIF5B, USP47, USP46, USP42, ZPR1, RPS9, MCM3AP,
RPL29, RPL24, RPL23, ATG3, TEX55, TRIM39, IQCF1, NEURL1, DECR2, DECR1, COMMD3, COMMD6, ZMYM4, ANO1, COL3A1, RGMA, F11R, ST7L, NUP35, SLC1A4, NOMO3, NOMO1, LELP1, PLCZ1, SF3B5,
FAM220A, DPP7, SLC71A1, STMN3, DNAAF1, CFAP97, TECR, DUSP5, DUSP6, MTF2, UFL1, CNP, SEMA4B, PDS5A, PDS5B, TSTD2, KCNQ2, HTRA2, SPCS2, RAD17, UBE4B, SEC63, PIP5K1B, CCER1, CTDSPL2,
ADPRS, CEP85L, CAPN5, SEPTIN12, PRRC2C, CDV3, CLDN12, CLDN11, ZCRB1, FKBP4, FKBP6, GM2A, PANK2, TUBGCP2, TUBGCP3, FLAD1, HPS4, HPS1, NCKIPSD, YIPF3, SPTAN1, LRRC75A, YPEL1, MRTFA, MDC1,
PI4KA, RPL10A, RPL10L, USP8, USP3, RALGAPB, FAM13A, DARS2, APH1A, STAT4, PDE4B, SUCLG1, ZNF76, EP400P1, ELFN2, BTBD1, BTBD3, SLC8B1, CAVIN1

Gene set: gonad
A reproductive gland (as an ovary or testis) that produces gametes. (BRENDA Tissue and Enzyme Source Ontology, BTO_0000534)
